Organism: Gallus gallus
Source: Gene Ontology annotations
Aspect: biological process
Evidence codes: IBA biological aspect of ancestor; IEA electronic annotation; ISS sequence or structural similarity

Genes annotated directly (5):
- CRADD (CASP2 and RIPK1 domain containing adaptor with death domain): involved in, IBA; IEA
- FOXM1 (forkhead box M1): involved in, IBA; IEA
- MYO6 (myosin VI): involved in, IEA; ISS
- RPS6KA6 (ribosomal protein S6 kinase A6): involved in, IBA; IEA
- USP10 (ubiquitin specific peptidase 10): involved in, ISS; IBA

Genes annotated directly: involved in, IEA (14):
ACER2, ATRX, CASP2, CHEK2, E2F7, HIPK2, LRRC27, MDM2, NDRG1, PAXIP1, RPS27L, SESN2, TFAP4, TRIAP1

GO term: DNA damage response, signal transduction by p53 class mediator
A cascade of processes induced by the cell cycle regulator phosphoprotein p53, or an equivalent protein, in response to the detection of DNA damage.
Identifier: GO:0030330
Parent terms: is a signal transduction in response to DNA damage; is a signal transduction by p53 class mediator
